MEIS1 26253404 CHIPSEQ OPTICCUPS MOUSE
Mus musculus (genes given as human orthologs), ChEA3, literature ChIP-seq library

Content: genes bound by the factor in one published ChIP-seq study

Putative targets (1588):
ABAT, ABCA4, ABCA5, ABCA6, ABCB5, ABCG2, ABLIM1, ACACB, ACSM2A, ACSM4, ACSS2, ACTC1, ACTN1, ACTR2, ACTR3B, ADA, ADAM18, ADAM23, ADAMTS1, ADAMTS20, ADAMTS5, ADAMTS9, ADCK1, ADCY10, ADCY2,
ADCYAP1, ADD3, ADGRL2, ADI1, ADORA3, ADRA1A, ADRA2A, AFF1, AFTPH, AGBL4, AGO1, AGO4, AGPS, AGR3, AHCYL2, AIPL1, AK2, AK5, AKAP13, AKAP6, AKIRIN1, AKT2, ALAD, ALCAM, ALDH1A1,
ALDH1A2, ALDH1A3, ALDH1L1, ALG11, ALK, ALKBH5, ALMS1, ALOX15, ALOX5AP, ALPK1, ANGEL2, ANGPT1, ANGPT2, ANKEF1, ANKIB1, ANKLE2, ANKRD1, ANKRD10, ANKRD36, ANKRD44, ANKRD6, ANO3, AP1M1, AP1S2, APBA2,
APBB2, APC, APLNR, APOH, APPL1, ARF6, ARG1, ARHGAP12, ARHGAP15, ARHGAP20, ARHGAP32, ARHGAP35, ARHGEF28, ARHGEF6, ARID1A, ARID3A, ARL4C, ARL5A, ARMC1, ARMC2, ARRDC4, ARSB, ART4, ASB17, ASB18,
ASB7, ASF1A, ASNSD1, ASPN, ASRGL1, ATAD2B, ATE1, ATF7IP, ATG10, ATG2B, ATIC, ATL1, ATL2, ATOH1, ATP11B, ATP13A5, ATP2C1, ATP6V0D1, ATP6V1E1, ATP6V1E2, ATP8A2, ATRNL1, ATXN1, ATXN10, ATXN7,
AURKC, AZI2, B3GALT1, B3GNT7, B4GALNT3, BAG3, BAIAP2L1, BANK1, BARHL1, BARHL2, BARX2, BAZ1B, BAZ2A, BAZ2B, BBIP1, BBS10, BBS4, BBX, BCAR1, BCAS3, BCHE, BCKDHB, BCL2L1, BCL2L13, BEND3,
BEND4, BET1, BFSP2, BHLHE22, BID, BIN1, BIRC2, BLOC1S6, BMAL1, BMP2K, BMPR1B, BNC2, BPIFB6, BRAF, BTBD16, BTBD3, BTBD9, BTF3L4, C14orf39, C1D, C1QL3, C8A, CAB39, CABP7, CABYR,
CACHD1, CACNA1E, CACNA2D1, CACNB2, CACNB4, CALHM4, CALHM6, CALY, CAMK1D, CAND1, CAND2, CAP1, CAPZB, CARF, CASD1, CASP12, CAST, CASTOR2, CASZ1, CAVIN2, CAVIN4, CBR4, CCBE1, CCDC158, CCDC18,
CCDC25, CCDC30, CCDC32, CCDC34, CCDC54, CCDC7, CCDC8, CCDC85A, CCL1, CCL22, CCN1, CCNB3, CCNG2, CCNH, CD164, CD38, CD46, CD83, CD9, CD96, CDADC1, CDC16, CDC50A, CDC50CP, CDH1,
CDH17, CDH20, CDH3, CDK1, CDK12, CDK13, CDK14, CDK18, CDKN2A, CDKN2B, CDKN2D, CDKN3, CDNF, CDON, CDR1, CDS2, CDYL, CEBPG, CENPF, CEP41, CEP43, CEP76, CETN1, CFAP184, CFAP36,
CFAP53, CFDP1, CFL2, CHCHD3, CHD2, CHMP2B, CHMP5, CHN1, CHRD, CHRM1, CHRNB4, CHST9, CIMAP1C, CKMT2, CLASP2, CLCN2, CLDN1, CLDN23, CLEC3A, CLMN, CLRN1, CLVS1, CLXN, CMAS, CMC1,
CMKLR2, CMTM7, CNGA3, CNOT10, CNOT2, CNOT4, CNTF, CNTLN, CNTN1, CNTN2, CNTN5, COCH, COL12A1, COL19A1, COL1A2, COL26A1, COL28A1, COL9A1, COLGALT2, COMMD10, COMMD8, COPS8, COX10, COX6C, CPAP,
CPLX2, CPLX3, CPM, CPSF6, CPVL, CPZ, CRB1, CRB2, CRISPLD1, CRK, CRYAA, CRYGS, CRYZ, CSMD1, CST3, CTBP2, CTHRC1, CTLA4, CTNNA2, CTNNAL1, CTNND2, CTSE, CUL1, CUL3, CUX1,
CUX2, CWH43, CXCL13, CXCL14, CXCR4, CYLD, CYP1A2, CYP24A1, CYP2E1, CYP51A1, CYYR1, DAAM1, DACH1, DACT1, DAD1, DAPK1, DAPL1, DARS2, DAZL, DBX1, DCK, DCT, DCTN6, DCUN1D4, DCX,
DDC, DDI2, DDR1, DEFB130A, DENND1A, DEPDC1B, DERL1, DGKI, DGKZ, DHRS9, DHX15, DHX35, DHX8, DICER1, DIO2, DIO3OS, DIP2B, DIPK1C, DIRAS2, DKK1, DKK3, DLAT, DLG5, DLGAP1, DLX3,
DMAP1, DMRT3, DNAJB3P, DNAJB8, DNAJB9, DNAJC24, DNAJC27, DNM3, DNMBP, DNMT3B, DNTTIP2, DOCK4, DOCK5, DOK6, DPCD, DPP6, DPY19L2, DPYD, DPYSL3, DSC3, DSG3, DSPP, DST, DTL, DTNA,
DUSP29, DUSP6, DYNC1H1, DYNLRB2, DYTN, EBF1, EDN2, EEF1E1, EFCAB5, EFEMP1, EFNB2, EGFLAM, EGFR, EHHADH, EID1, EIF2B3, EIF2S2, EIF4E, ELF2, ELOVL3, ELOVL7, EMB, EMC2, EMC4, EMILIN3,
EML1, EMX2, EN1, ENC1, ENDOD1, ENPEP, ENPP3, ENTREP2, EPB41L2, EPC2, EPGN, EPHA4, EPHA5, EPHA7, EPM2A, ERAP1, ERBB4, ERCC8, ERI3, ERLIN2, ERMN, ESCO1, ESYT3, ETAA1, ETNK1,
ETV3, ETV4, ETV5, EXO5, EXOC1, EXOC6, EXOC6B, EXT1, EZR, F2RL3, F5, FABP1, FADD, FAM117B, FAM135A, FAM13A, FAM168A, FAM169A, FAM171B, FAM174A, FAM185A, FAM193A, FAM20B, FAM76B, FANCB,
FANCF, FARP1, FBN1, FBN2, FBXL22, FBXL5, FBXL7, FBXO11, FBXO33, FBXO38, FBXO43, FERD3L, FERMT1, FEZ1, FEZF2, FGD3, FGD4, FGF10, FGF9, FGL1, FHIP1A, FIGN, FILIP1L, FLNB, FLRT2,
FLRT3, FMO4, FNBP1, FNBP1L, FNDC3A, FOXB1, FOXD3, FOXI2, FOXI3, FOXO1, FOXO3, FOXP1, FOXRED2, FRAS1, FREM2, FRMD4A, FRMD4B, FRMD5, FRYL, FSHB, FXN, FXR1, FYB1, FZD3, FZD5,
GAB2, GABRP, GAD1, GAD2, GALNT10, GALNT5, GALNT7, GAP43, GAPVD1, GAS2L3, GAS7, GBF1, GBP1, GCC2, GCNT3, GCOM1, GDPD4, GEM, GFI1, GFOD1, GGACT, GGNBP2, GHR, GINS2, GLB1L2,
GLE1, GLI3, GLIPR1L2, GLO1, GLP1R, GLRX2, GLS, GNAS, GNG10, GNG2, GNPDA2, GNRH1, GNS, GOLPH3L, GOLT1A, GPA33, GPC1, GPD2, GPM6A, GPR135, GPR151, GPR155, GPR156, GPR180, GPR26,
GPR75, GPRC5B, GPX6, GPX7, GRB10, GRK5, GRP, GSAP, GSDME, GSTCD, GSTO2, GSTT1, GTF2B, GTF2F2, GTF3C3, GTSF1L, GUCY1B1, GUCY1B2, GULOP, GULP1, GYG1, H2AC15, H2BC11, HABP4, HAT1,
HAUS3, HAUS8, HEBP2, HECA, HES1, HFM1, HGF, HIBCH, HIPK2, HJV, HLCS, HMBOX1, HMGCLL1, HMGXB4, HMX1, HNRNPD, HNRNPDL, HNRNPM, HOXB1, HOXD11, HPCA, HPSE2, HRH1, HSD17B4, HSF2BP,
HSFY2, HSPA13, HSPA8, HTR1F, HTR3B, HTR4, HTR5A, HUNK, HYCC1, HYKK, HYOU1, ICA1, IDE, IDH1, IER3IP1, IFIT1, IFT57, IGF1, IGFBP2, IGFBP5, IGFBP7, IKZF3, IL17D, IL19, IL23R,
IL3, IL31RA, IL5RA, IMMP2L, IMPG2, ING4, INPP4B, INSM1, INTS10, INVS, IPO11, IPO9, IQCH, IRAG1, IREB2, IRS1, IRX5, ISL1, ITFG1, ITGA11, ITGA9, ITGB7, ITGB8, ITPRID1, ITPRIPL1,
IZUMO1, JADE1, JAG1, JAK1, JPH3, JPH4, KCNA10, KCNB2, KCNC2, KCND3, KCNH7, KCNJ3, KCNMA1, KCNMB2, KCNN2, KCNN3, KCNQ1OT1, KCTD12, KCTD4, KCTD6, KDM3A, KDM7A, KDR, KIF24, KIF2C,
KIF5B, KLF14, KLF5, KLHDC2, KLHDC7A, KLHDC8A, KLHL24, KLHL27, KLHL35, KLHL42, KLHL5, KLHL8, KMT5C, KREMEN1, KRR1, KRTAP4-6, KRTAP5-3, KY, L3MBTL4, LAMTOR3, LAPTM4B, LARP6, LAYN, LCE3C, LCOR,
LDHAL6B, LEKR1, LEO1, LGALS12, LGI1, LGR5, LGSN, LHCGR, LHFPL2, LIFR, LIG4, LIMK2, LIN7A, LIPG, LIX1, LLGL1, LMAN1, LMBR1, LMO1, LMO2, LMO3, LNPK, LOXHD1, LOXL2, LPAR3,
LPCAT2, LPGAT1, LPXN, LRCH3, LRFN2, LRP2BP, LRP5, LRRC1, LRRC49, LRRC8C, LRRIQ3, LRRTM1, LRRTM2, LTBP1, LTN1, LUZP1, LUZP2, LY75, LYPD2, LYPLAL1, LYRM1, LYSMD4, LYST, LYZL1, MAB21L1,
MAB21L2, MAD2L1, MAGI2, MAGI3, MAL2, MALT1, MAML2, MAML3, MAN1A2, MAP3K7, MAPK8IP3, MAPKAP1, MAPRE1, MASTL, MATN3, MBD6, MBLAC2, MBNL1, MBNL2, MBOAT1, MBOAT2, MCFD2, MCM3, MCUB, MDK,
ME3, MED1, MED12L, MED13L, MED7, MEF2C, MEGF9, MEIS1, MEIS2, MEP1B, MEPE, MFAP3L, MFSD6, MGAT4C, MICAL2, MICAL3, MID1, MINDY2, MIR129-1, MIR137, MIR138-2, MIR15A, MIR17, MIR24-1, MIR331,
MIR383, MIR551B, MIR582, MIR802, MIRLET7I, MITF, MKI67, MKKS, MKLN1, MKS1, MLF1, MMAB, MMADHC, MMP16, MON2, MORC3, MPDZ, MPEG1, MPPED2, MPZL1, MRAP2, MRC1, MREG, MRPL19, MRPS10,
MS4A5, MSL2, MSL3B, MSLN, MSRA, MSRB3, MSX1, MSX2, MTAP, MTHFD1L, MTIF3, MTMR3, MTMR7, MTMR9, MTSS1, MTUS1, MUSK, MVD, MYB, MYBPHL, MYH2, MYLK, MYNN, MYO10, MYO18B,
MYO5A, MYO6, MYO7A, MYOG, MYOM1, MYOM2, MYOZ2, MYRIP, MYT1L, NAA20, NAA38, NABP1, NAGK, NAP1L5, NAPB, NARF, NAT2, NAV3, NBEA, NCAM2, NDE1, NDUFB6, NDUFS4, NEB, NECAB1,
NECTIN3, NEDD4L, NEDD9, NEIL2, NEIL3, NEK6, NEK7, NEK8, NELL2, NEMP2, NEUROD1, NEUROD4, NEUROG2, NFAT5, NFATC1, NFE2L3, NFIL3, NFKB1, NFKBIA, NGDN, NHLRC2, NHSL1, NID1, NIPBL, NLGN1,
NLK, NME4, NMNAT3, NMT1, NOC3L, NPAS3, NPBWR1, NPFFR2, NPHP4, NPNT, NPR3, NPS, NPSR1, NR1H4, NR1I2, NR2C1, NR2E1, NR3C1, NRG2, NRG3, NRG4, NRIP1, NRP1, NRP2, NRSN1,
NSD1, NTSR1, NUAK1, NUMA1, NUP210, NUP98, NUS1, NXPE4, OAZ3, OCA2, ODAD2, ODF2L, OLFM4, OPRPN, OSBPL10, OSBPL2, OSBPL6, OSBPL8, OSMR, OTOG, OTX1, OXTR, P3H1, P3H2, PABPC1,
PAFAH1B1, PALS2, PAM, PANX3, PAQR3, PARD3, PARM1, PATE1, PAWR, PAX3, PAX6, PAX8, PCBD1, PCBD2, PCDH8, PCDH9, PCDHA1, PCDHB1, PCMTD1, PCMTD2, PCSK2, PCSK5, PCTP, PDCD4, PDCL2,
PDE10A, PDE11A, PDE12, PDE1A, PDE1C, PDE5A, PDE7B, PDGFA, PDIA5, PDK1, PDLIM5, PDS5A, PDS5B, PDXDC1, PDZD8, PDZRN3, PEG10, PELI2, PERP, PEX3, PFDN1, PGD, PGK1, PGM2L1, PHACTR1,
PHACTR4, PHC3, PHF12, PHIP, PHLDA1, PHLPP1, PHYKPL, PICALM, PIF1, PIGQ, PIK3C2A, PIK3R3, PIM1, PINK1, PIP, PIPOX, PKDCC, PKHD1, PKIA, PLA2G10, PLBD1, PLCE1, PLCG1, PLCH1, PLD5,
PLEKHA1, PLEKHA8, PLEKHG1, PLEKHG3, PLEKHM3, PLG, PLN, PLRG1, PLXNA4, PNPT1, PODN, POFUT2, POGZ, POLE4, POPDC2, POPDC3, PORCN, POSTN, POU2F1, POU4F1, POU5F2, PPFIA2, PPIF, PPM1L, PPP1CB,
PPP1R12C, PPP1R2, PPP2R1A, PPP2R2A, PPP2R5A, PPP3CC, PPP3R2, PPP4R4, PRDM1, PRDM6, PRDX5, PRELID3A, PREX1, PRICKLE2, PRKAG2, PRL, PRMT3, PROX1, PRRC1, PRSS2, PRSS23, PRSS3, PSAP, PSD4, PSMA1,
PSMA4, PSMB2, PSMD6, PSME3IP1, PTAFR, PTCHD3, PTEN, PTGDR, PTGFR, PTPN12, PTPRC, PTPRD, PTPRK, PTPRO, PTPRU, PUM2, PYGL, QRSL1, QTRT2, RAB10, RAB12, RAB2A, RAB35, RAB38, RABEP1,
RABIF, RAD51, RAD51AP2, RAD51B, RAG2, RAI14, RALBP1, RALGPS2, RALY, RAP1A, RAP1GAP, RAP2A, RAPGEF6, RASA2, RASEF, RASGEF1B, RASGRF1, RASGRP3, RASSF6, RBBP6, RBM11, RBM14, RBM19, RBM27, RBM33,
RBP1, RBPMS, RDH10, RELN, RERE, RERG, REST, RFX3, RFX5, RGL1, RGR, RGS20, RGS6, RGS8, RHOBTB3, RIC8B, RICTOR, RIF1, RIMS1, RIMS2, RIN2, RIN3, RIPK2, RIPOR1, RIPOR3,
RNF11, RNF150, RNF7, ROBO1, ROBO2, ROCK1, RORB, RPA1, RPE, RPL26, RPL31, RPL7, RPLP1, RPS17, RPUSD4, RSL1D1, RSL24D1, RTBDN, RTF1, RTP4, RUNX1T1, RUSC2, RWDD2A, RWDD4, RXRG,
RYK, RYR2, RYR3, S1PR3, SACK1F, SACM1L, SALL1, SALL3, SAMHD1, SAMSN1, SAP30L, SARS1, SAV1, SBK2, SCARA3, SCARB1, SCFD2, SCG2, SCHIP1, SCML4, SCN3A, SCN9A, SDC2, SDCCAG8, SDK2,
SDR16C6P, SDR9C7, SEC16B, SEC22A, SEC63, SELE, SEM1, SEMA3A, SEMA3E, SEMA3F, SEMA4D, SEMA5B, SEMA6D, SEPSECS, SERPINA12, SERTAD4, SETDB2, SEZ6L, SFPQ, SFSWAP, SFXN2, SGK3, SH3BGRL2, SH3GLB1, SH3PXD2A,
SH3RF1, SHISA2, SHISA3, SHISA6, SHISAL2A, SHLD2, SHQ1, SIK2, SIM1, SIPA1L3, SIX1, SIX3, SIX6, SKAP2, SKIL, SLA, SLC13A1, SLC15A5, SLC16A10, SLC16A6, SLC16A9, SLC17A4, SLC19A2, SLC1A1, SLC1A3,
SLC22A15, SLC22A16, SLC23A2, SLC25A19, SLC25A2, SLC25A26, SLC25A4, SLC26A4, SLC27A6, SLC30A5, SLC34A2, SLC35D3, SLC35F2, SLC37A4, SLC38A10, SLC39A10, SLC43A2, SLC4A4, SLC6A1, SLC6A17, SLC6A2, SLC71A2, SLC7A11, SLC7A8, SLC8A1,
SLC9A9, SLCO2B1, SLCO3A1, SLFN14, SLIT1, SLIT2, SLITRK1, SLITRK6, SMAD2, SMAD5, SMAD7, SMARCD2, SMC3, SMOX, SMYD2, SNAI2, SNAP91, SNORD123, SNORD71, SNRK, SNRNP40, SNRPB2, SNTB1, SNTN, SNX17,
SNX7, SOCS6, SOHLH2, SORBS2, SORBS3, SOWAHA, SOX11, SOX2, SOX2-OT, SOX5, SOX8, SOX9, SP140, SP8, SPACA1, SPCS2, SPECC1L, SPIN4, SPINK13, SPINK14, SPIRE1, SPOP, SPRR2B, SPRYD4, SPTY2D1,
SRA1, SREBF2, SRFBP1, SRGAP2, SRPK2, SRSF12, SRXN1, SSTR2, ST3GAL1, ST3GAL5, ST6GAL2, ST6GALNAC3, ST6GALNAC5, ST8SIA6, STARD13, STAT1, STK31, STK32A, STRN, STT3B, STX11, STX8, STXBP6, SUCLG2, SUN3,
SV2C, SWAP70, SYNE1, SYNE2, SYNPR, SYT1, SYT10, SYT16, SYT6, SYT7, SYTL3, TACC2, TACR1, TAF3, TAF9B, TAFA1, TAFA3, TANGO6, TANK, TAOK2, TARS1, TBATA, TBC1D19, TBC1D20, TBC1D23,
TBC1D9, TBL2, TBX15, TBX18, TBX20, TBX3, TCF23, TCF7L2, TDRD3, TEC, TECRL, TECTB, TEKT1, TENM1, TENT5C, TERC, TEX14, TEX15, THG1L, THSD7A, THUMPD2, THUMPD3, TIAM2, TIMM44, TIPE3,
TJP1, TLE1, TLE3, TLE4, TLR8, TM9SF3, TMCC3, TMEM11, TMEM115, TMEM132E, TMEM143, TMEM171, TMEM174, TMEM175, TMEM196, TMEM229A, TMEM233, TMEM44, TMEM67, TMEM86A, TMEM87B, TMPO, TMPRSS11A, TMPRSS11D, TMPRSS11E,
TMPRSS15, TMPRSS2, TMPRSS5, TMTC2, TNFAIP3, TNFAIP8, TNFRSF11B, TNFSF11, TNFSF18, TNFSF8, TNK1, TNNT2, TNPO3, TNS4, TOB2, TOM1L2, TOP1MT, TOX, TPP2, TPT1P1, TRA2B, TRAF2, TRAF3IP2, TRAF6, TRAM1L1,
TRANK1, TRDMT1, TRIM13, TRIM24, TRIM33, TRIM35, TRIM52, TRIM56, TRIML2, TRIO, TRIP13, TRPA1, TRPM1, TSC22D2, TSHR, TSHZ1, TSPAN12, TSPAN3, TSPAN5, TSPAN8, TSPO2, TSPYL1, TSPYL2, TTC33, TTK,
TTLL11, TUBA1A, TUT7, TWIST2, TWSG1, TYK2, UBASH3B, UBE3D, UBIAD1, UBR2, UBR4, UGGT1, UGGT2, UGT3A1, UNC13B, UNC13C, UNC5C, UNC79, UOX, UPB1, UPP1, USH2A, USP39, USP9X, USP9Y,
USPL1, UTRN, VAC14, VASH1, VASH2, VAT1L, VAX1, VCAN, VGLL3, VGLL4, VIM, VMA22, VOPP1, VPS13A, VPS37B, VPS39, VSTM2L, VSX2, VWA5A, WDHD1, WDR19, WDR26, WDR35, WDR75, WDR93,
WDSUB1, WFDC1, WFIKKN2, WHRN, WIF1, WIPI1, WLS, WNT1, WWC2, XBP1, XKR9, XPR1, XRN1, YAP1, YIPF1, YWHAZ, ZBTB24, ZBTB38, ZBTB44, ZC3H4, ZC3H8, ZDHHC17, ZEB2, ZFHX4, ZFPM1,
ZMAT4, ZMAT5, ZMYND11, ZMYND12, ZNF394, ZNF638, ZNHIT6, ZNRF2, ZP2, ZRANB1, ZRANB2, ZSCAN20, ZSWIM2
